# mannosidase activity (GO:0015923)

Organism: Homo sapiens
Source: miEAA, GO Annotations indirect mature

microRNAs (1):
- hsa-miR-335-5p
